Sulfatase, conserved site
Homo sapiens, Harmonizome dataset InterPro Predicted Protein Domain Annotations

Link: https://www.ebi.ac.uk/interpro/entry/IPR024607
Set type: protein domain
Association: protein-protein domain associations by sequence similarity to domain signatures
Measurement: association by computational motif search

Genes (16):
ARSA, ARSB, ARSD, ARSF, ARSG, ARSH, ARSI, ARSJ, ARSL, GALNS, GNS, IDS, SGSH, STS, SULF1, SULF2
